Organism: Homo sapiens
Source: Harmonizome dataset HMDB Metabolites of Enzymes
Set type: metabolite
Association: protein-metabolite associations by manual literature curation
Measurement: association by literature curation

Genes (34):
LIPF, APOE, PNPLA3, LIPG, CPT1B, CPT2, APOC3, LIPE, LIPA, PLB1, PNLIPRP2, CPT1A, LPL, LIPC, MTTP, MOGAT3, MOGAT2, DGAT1, CD36, APOA4, APOB, APOA1, PNLIP, CES1, CEL,
PNLIPRP1, PNPLA4, SLC27A1, DGAT2, APOA5, MOGAT1, MGLL, P4HB, CETP

Gene list: TG(15:0/18:4(6Z,9Z,12Z,15Z)/20:2n6)
Link: http://www.hmdb.ca/metabolites/HMDB43672
